Organism: Homo sapiens
Source: miEAA, GO Annotations indirect mature

microRNAs (59):
- hsa-miR-136-5p
- hsa-miR-4287
- hsa-miR-6726-3p
- hsa-miR-1181
- hsa-miR-125a-3p
- hsa-miR-5581-3p
- hsa-miR-548a-3p
- hsa-miR-4685-3p
- hsa-miR-4753-3p
- hsa-miR-6769b-3p
- hsa-miR-548az-3p
- hsa-miR-204-5p
- hsa-miR-6873-3p
- hsa-miR-6832-3p
- hsa-miR-4290
- hsa-miR-192-3p
- hsa-miR-760
- hsa-miR-205-5p
- hsa-miR-4787-3p
- hsa-miR-181a-5p
- hsa-miR-6817-3p
- hsa-miR-5582-3p
- hsa-miR-4496
- hsa-miR-518c-5p
- hsa-miR-6807-5p
- hsa-miR-211-5p
- hsa-miR-5701
- hsa-miR-5585-3p
- hsa-miR-770-5p
- hsa-miR-5579-5p
- hsa-miR-3907
- hsa-miR-4712-5p
- hsa-miR-548e-5p
- hsa-miR-3925-3p
- hsa-miR-4716-5p
- hsa-miR-5680
- hsa-miR-636
- hsa-miR-3183
- hsa-miR-4723-3p
- hsa-miR-1249-3p
- hsa-miR-218-5p
- hsa-miR-124-3p
- hsa-miR-130b-5p
- hsa-miR-587
- hsa-miR-7110-3p
- hsa-miR-548e-3p
- hsa-miR-6720-3p
- hsa-miR-4310
- hsa-miR-7157-5p
- hsa-miR-6800-3p
- hsa-miR-4719
- hsa-miR-548ar-3p
- hsa-miR-548f-3p
- hsa-miR-554
- hsa-miR-4279
- hsa-miR-584-5p
- hsa-miR-6872-3p
- hsa-miR-668-5p
- hsa-miR-2277-3p

microRNA set: activation of transmembrane receptor protein tyrosine kinase activity (GO:0007171)
